Organism: Homo sapiens
Source: miEAA, miRWalk GO mature

microRNAs (18):
hsa-miR-1229-3p, hsa-miR-1260b, hsa-miR-155-5p, hsa-miR-15a-5p, hsa-miR-16-5p, hsa-miR-181a-5p, hsa-miR-186-5p, hsa-miR-21-5p, hsa-miR-26b-5p, hsa-miR-331-3p, hsa-miR-33a-5p, hsa-miR-484, hsa-miR-615-3p, hsa-miR-652-3p, hsa-miR-877-3p, hsa-miR-92a-3p, hsa-miR-93-5p, hsa-miR-99a-5p

microRNA set: GO0048024 regulation of mrna splicing via spliceosome
